# Exc L3 THEMIS ENPEP, allen brain

Organism: Homo sapiens
Source: Human Reference Atlas ASCT+B tables
Organ: allen brain
References: Bakken, Trygve E et al. 2021. “Comparative Cellular Analysis of Motor Cortex in Human, Marmoset and Mouse.” Nature 598 (7879): 111–19. https://doi.org/10.1038/s41586-021-03465-8.; https://doi.org/10.1038/s41586-021-03465-8

Gene markers (4):
FAP, LOC105376081, LOC101928964, LAMA2

Located in: Primary motor cortex
